Organism: Sus scrofa
Source: Gene Ontology annotations
Aspect: biological process
Evidence codes: IEA electronic annotation

Genes annotated directly (2):
- LDLRAP1 (low density lipoprotein receptor adaptor protein 1): involved in, IEA
- TREM2 (triggering receptor expressed on myeloid cells 2): involved in, IEA

GO term: positive regulation of low-density lipoprotein particle clearance
Any process that activates or increases the frequency, rate or extent of low-density lipoprotein particle clearance.
Identifier: GO:1905581
Synonyms: positive regulation of LDL clearance; up regulation of LDL clearance; up regulation of low-density lipoprotein particle clearance; up-regulation of LDL clearance; up-regulation of low-density lipoprotein particle clearance; upregulation of LDL clearance
Parent terms: is a positive regulation of lipoprotein particle clearance; is a regulation of low-density lipoprotein particle clearance
Regulates: positively regulates low-density lipoprotein particle clearance
